regulation of post-transcriptional gene silencing by regulatory ncRNA
Caenorhabditis elegans, Gene Ontology annotations

Any process that modulates the frequency, rate or extent of post-transcriptional gene silencing by a non-coding RNA.

Identifier: GO:1900368
Synonyms: regulation of PTGS; regulation of RNA interference; regulation of RNAi
Parent terms: is a regulation of post-transcriptional gene silencing; is a regulation of gene silencing by regulatory ncRNA
Regulates: regulates regulatory ncRNA-mediated post-transcriptional gene silencing
Child terms with annotated genes: regulation of miRNA-mediated gene silencing (7); negative regulation of post-transcriptional gene silencing by regulatory ncRNA (6); positive regulation of post-transcriptional gene silencing by RNA (1)
Aspect: biological process
Evidence codes: IMP mutant phenotype

Genes annotated directly (2):
- dpf-3 (Dipeptidyl Peptidase Four (IV) family): involved in, IMP (occurs in germ line) PMID:33852894
- nrde-3 (Nuclear RNAi defective-3 protein): involved in, IMP PMID:18653886

Further genes annotated to more specific terms (9):
B0393.4, elb-1, eri-1, lin-28, paxt-1, rde-10, stau-1, teg-1, xrn-2
